TIGD5 (tigger transposable element derived 5)
Homo sapiens, ChEA3 tissue library, heart

Content: genes co-expressed with the factor in samples of this tissue

Co-expressed genes (300):
PPP1R37, LRRC14, IRF2BP1, CCDC102A, MBD3, LRP3, SCRIB, ABHD17A, SBF1, SAC3D1, PIAS4, REXO4, FAAP100, ABHD8, INTS1, BBLN, BRF1, TUBGCP2, PHRF1, BCAR1, PLEKHH3, NR2F6, CDC34, DNAL4, PHLDB3,
IRF2BPL, CTBP1, PTDSS2, TPGS1, GPSM1, DHX30, LRFN4, ZBTB22, MAP2K2, PIGQ, SDHAF1, LAGE3, TIMM29, SNAPC2, B3GALT6, AKR7A2, FKBP8, MIB2, ADCK5, MEGF8, POLG, GIT1, INTS15, TBC1D10B, OSBPL5,
VARS2, LRRC41, CTDP1, METTL26, YDJC, SAMD1, ANTKMT, INTS5, RFNG, ZNF319, NFKBIL1, DDX54, ZNF579, C8orf82, DDX49, SNX21, CHMP1A, RBM42, HDAC5, JMJD4, TYSND1, OXLD1, AGAP3, CBX8, TPRA1,
MCAT, TSSC4, SSBP4, DEAF1, HSD17B1, RABEP2, TMEM129, TRABD, TEDC1, TPRN, LRRC47, THAP11, CPLANE2, ATAD3A, NT5C, CCR10, ANKRD54, LRRC75B, PWWP2B, C1orf159, CHLSN, RAB40C, TADA3, TRAPPC5, PACS2,
ARRDC1, NELFB, AKAP17A, REXO1, STRN4, BRAT1, SPATA2L, RPUSD1, ABCD1, PEX16, COMMD5, TNIP2, TBL3, FBXO46, FAM3A, RNF113A, SCAF1, BAP1, SELENOO, TRIR, SH3GLB2, EGLN2, RHBDD3, POLRMT, MVB12A,
USP22, PHETA1, ZNF787, GPR153, PRX, PFKL, DNPH1, EVA1B, LSM4, CLPP, VPS4A, PEMT, SCAND1, KLHL26, REPIN1, ZFTRAF1, PEX10, NT5C3B, AKT2, AP2A2, UCK1, TMEM115, LZTS2, PRKAR1B, PIN1,
MARK4, ZNF771, ZNF512B, ADAT3, SLC26A11, TUSC1, ATG4B, MIER2, ZNHIT1, METRN, RBM15B, ZBTB48, SLC66A2, MPG, RARA, NXT1, TRMT2A, CDK9, AHDC1, IGHMBP2, PNMA8B, ECI1, MRPL49, FUZ, RNASEH2C,
ZNF837, PALM, CD2BP2, ALG12, NELFE, ZNF598, ZNF219, SLC39A3, DNAJB2, HS6ST1, RABL6, DRG2, XAB2, DGCR6L, RGS12, EIF3G, MCRIP1, GNA11, SIVA1, TBC1D24, RUVBL2, FAM89B, COPE, ZNF500, SSNA1,
EHD1, NOC2L, TIMM22, TMEM9, GAK, FLYWCH2, CYBA, CITED2, KLHL22, PPP1R26, EXTL3, MRPL28, TYK2, HMG20B, PAXX, TIMM13, R3HDM4, GPS1, SLC38A10, MRPS34, CD320, EFNB1, PGLS, STX5, SGSM3,
MAMDC4, RETREG2, STX10, ZNF446, HPS6, ABHD16B, MLST8, PPP6R1, BLOC1S4, MUM1, FRMD8, PCED1A, TAF6L, CIAO3, ARHGAP39, PUF60, INPP5E, SPOUT1, SLC33A2, TP53I13, DRAP1, CDIPT, ADCK2, ZNF768, ZC3H3,
RBCK1, SOX12, APBB1, APEH, VPS28, ZNF775, GMPPB, GNB2, CXXC5, PGAP6, RAB24, PLXNA1, MBD1, C19orf53, PAGR1, JTB, OGFOD3, ALKBH4, MAP1S, AJM1, TMEM161A, DUS1L, GALK1, IP6K1, LEMD2,
GTPBP3, HGH1, CCDC71, MRPL43, GLI4, RADIL, TMEM250, HRAS, RPS6KA4, CNP, CABIN1, TELO2, MAD1L1, OBSL1, TOLLIP, ERI3, TBCC, MVB12B, RFXANK, GET4, IER5L, B4GALT2, C1orf35, ALDH16A1, CIC
